response to selenium ion
Sus scrofa, Gene Ontology annotations

Any process that results in a change in state or activity of a cell or an organism (in terms of movement, secretion, enzyme production, gene expression, etc.) as a result of a stimulus from selenium ion.

Identifier: GO:0010269
Parent terms: is a response to chemical
Aspect: biological process
Evidence codes: IBA biological aspect of ancestor

Genes annotated directly (1):
- GPX1 (glutathione peroxidase 1): involved in, IBA
